neovascular inflammatory vitreoretinopathy
Homo sapiens, Alliance of Genome Resources disease annotations

A retinal and vitreous disease characterized by ocular inflammation, vascular dropout, large spots of hyperpigmentation, neovascularization of the peripheral and posterior retina, vitreous hemorrhage, and retinal detachment that has material basis in heterozygous mutation in the CAPN5 gene on chromosome 11q13.5.

Identifier: DOID:9719
Synonyms: ADNIV; CAPN5-RELATED CONDITION; neovascular inflammatory vitreoretinopathies; neovascular inflammatory vitreoretinopathy, autosomal dominant; proliferative vitreoretinopathies; proliferative vitreoretinopathy
Parent terms: is a retinal disease; is a vitreous disease
Evidence codes: IAGP association of genotype and phenotype; IEP expression pattern

Associated genes (15):
- AGER (advanced glycosylation end-product specific receptor): marker, IEP PMID:16364297
- APOA4 (apolipoprotein A4): marker, IEP PMID:19081814
- BDNF (brain derived neurotrophic factor): marker, IEP PMID:18405896
- CAPN5 (calpain 5): implicated, IAGP
- CAT (catalase): marker, IEP PMID:10450379
- EDN1 (endothelin 1): marker, IEP PMID:23974951
- FGF2 (fibroblast growth factor 2): marker, IEP PMID:9613386
- HGF (hepatocyte growth factor): marker, IEP PMID:10967068
- ICAM1 (intercellular adhesion molecule 1): marker, IEP PMID:10413701
- IGFBP6 (insulin like growth factor binding protein 6): marker, IEP PMID:23808406
- IL6 (interleukin 6): marker, IEP PMID:1800167
- KNG1 (kininogen 1): marker, IEP PMID:23808406
- LRP5 (LDL receptor related protein 5): implicated, IAGP PMID:15346351
- LTA (lymphotoxin alpha): implicated, IAGP PMID:20663564
- SERPINF1 (serpin family F member 1): marker, IEP PMID:18939350
